Gene set: CAJ1
Species: Saccharomyces cerevisiae
Database: Enrichr library PPI Hub Proteins
Set type: proteins that physically interact with the named protein or belong to its complex
Resource: http://amp.pharm.mssm.edu/X2K

Genes (210):
MTR3, BUD27, BDF1, DSN1, UTP14, BRE2, LYS20, CAF40, RAD16, SSA1, SAP185, UTP22, NAT1, NHP10, SSB2, PST2, MET6, SOD2, RCO1, MRP4, CHD1, SSA2, GAS5, ROT1, RAD23,
UBP9, MAK21, NOP2, UBP6, SRL2, SSE1, ERB1, RPL43A, SLA1, PYK2, SUM1, YHC1, AAR2, STO1, CWC21, IMD4, HHT1, MIA40, RTT103, TOP1, TRP3, FCY1, RFA1, SHM2, RPT6,
RPO21, ELF1, HTA2, SWD2, ERR3, BRE1, RNR1, NUP2, NSE4, PRP8, LEU1, REX2, NAT5, MTC1, HSP104, RPN5, LSM2, KIN28, EXG1, RPB10, PUF6, EAF7, STI1, ZWF1, OCA1,
RGP1, SPT4, CET1, PUS1, IWR1, SEM1, REC102, TSR2, ISW1, SPS1, VIK1, COG4, ARP8, BCK1, MIS1, RAD34, LEO1, RPL1A, RAD1, RPB11, PFS2, REG1, SSD1, RPN3, DBP2,
HTZ1, ECM2, QRI1, SOF1, POB3, RAP1, CGI121, ATP20, NAB2, RDH54, TRM1, SIR1, YNG2, APM1, RPN11, PPH3, ENO1, YDJ1, TEF1, ROM2, RRP45, RAD14, ASF1, NOG2, SKI3,
CDC73, IKI3, MAG2, IOC4, ECM4, RPN8, RPA2, HXT7, IRR1, HAS1, TPD3, IDI1, SAM4, TAF14, RTG2, SPT20, LSM6, ASR1, RKI1, POL2, BUD32, PHO23, THP2, POL1, HPR1,
HSP12, UTP18, NUD1, CIS1, NTO1, CWC22, UBP10, RAD53, UBP12, FRA1, UBC7, TFA1, WRS1, WTM1, ECM16, SBP1, VID22, SSB1, NPL3, SSZ1, CDC39, SWA2, REB1, SIN3, KAP95,
SNU56, SUI1, FAP7, SIR2, FUN12, FIP1, RPT2, SVF1, MAK5, SUP35, CYC8, RPS18A, PFD1, KTI11, SMD3, ASG1, RVB1, MAD1, DPL1, RPA43, YPK1, CCL1, VPS17, PAT1, ATG4,
RPD3, FES1, SIR3, IES2, SET2, ACS2, HCA4, RRP5, SMC2, UTP4
